GO term: uracil DNA N-glycosylase activity
Species: Bos taurus
Database: Gene Ontology annotations
Description: Catalysis of the cleavage of the N-C1' glycosidic bond between the damaged DNA base and the deoxyribose sugar, releasing a free base and leaving an apyrimidinic (AP) site. Enzymes with this activity recognize and remove uracil bases in DNA that result from the deamination of cytosine or the misincorporation of dUTP opposite an adenine.
Identifier: GO:0004844
Synonyms: uracil-DNA glycosylase activity
Parent terms: is a deaminated base DNA N-glycosylase activity
Child terms with annotated genes: single-strand selective uracil DNA N-glycosylase activity (1); G/U mismatch-specific uracil-DNA glycosylase activity (1)
Aspect: molecular function
Evidence codes: IEA electronic annotation; ISS sequence or structural similarity

Genes annotated directly (3):
- SMUG1 (single-strand-selective monofunctional uracil-DNA glycosylase 1): enables, ISS
- TDG (thymine DNA glycosylase): enables, IEA
- UNG (uracil DNA glycosylase): enables, IEA
